Organism: Mus musculus
Source: Mouse Genome Informatics, Mammalian Phenotype annotations of single-gene genotypes

Genes whose perturbation gives this phenotype (8):
- Hrh2 (histamine receptor H2): Hrh2<tm1Wtn>/Hrh2<tm1Wtn> PMID:10862789; Hrh2<tm1Yfks>/Hrh2<tm1Yfks> PMID:12729842
- Kcnq1 (potassium voltage-gated channel, subfamily Q, member 1): Kcnq1<tm1Apf>/Kcnq1<tm1Apf> PMID:11120752
- Atp4b (ATPase, H+/K+ exchanging, beta polypeptide): Atp4b<tm1Ird>/Atp4b<tm1Ird> PMID:10464136
- Sst (somatostatin): Sst<tm1Low>/Sst<tm1Low> PMID:14555768
- Kcne2 (potassium voltage-gated channel, Isk-related subfamily, gene 2): Kcne2<tm1Gwab>/Kcne2<tm1Gwab> PMID:16754665
- Atp4a (ATPase, H+/K+ exchanging, gastric, alpha polypeptide): Atp4a<tm1Ges>/Atp4a<tm1Ges> PMID:10764766; Atp4a<tm1.1Ocalv>/Atp4a<tm1.1Ocalv> PMID:27491072
- Cckbr (cholecystokinin B receptor): Cckbr<tm1Kpn>/Cckbr<tm1Kpn> PMID:8978369; Cckbr<tm1Tom>/Cckbr<tm1Tom> PMID:18755804; Cckbr<tm1Tom>/Cckbr<tm1Tom> PMID:15168241
- Mcoln1 (mucolipin 1): Mcoln1<tm1Sasl>/Mcoln1<tm1Sasl> PMID:17924347; Mcoln1<tm1Asoy>/Mcoln1<tm1Asoy> PMID:21111738

Phenotype: increased circulating gastrin level
greater concentration in the blood of polypeptide hormones secreted by the pyloric-antral mucous lining of the stomach that induces the secretion of gastric juice by the parietal cells of the gastric glands; they also occur in the central nervous system where they are presumed to be neurotransmitters
Identifier: MP:0004731
Synonyms: hypergastrinaemia; hypergastrinemia
Parent terms: is a abnormal circulating gastrin level; is a increased circulating hormone level
